# protein activity: increased (fluconazole)

Organism: Nakaseomyces glabratus CBS 138
Source: Candida Genome Database phenotype annotations

Genes whose perturbation gives this phenotype (1):
- GAL11A (GAL11A): null, haploid, classical genetics, roughly 2-fold increase in CDR1-RLUC expression in p0 cells PMID:21131438

Parent terms: is a protein activity: increased
